TE-5
Homo sapiens, Enrichr library DepMap WG CRISPR Screens Sanger CellLines 2019

Set type: genes whose CRISPR knockout reduces the fitness of a cancer cell line
Resource: https://depmap.org/

Genes (326):
ACLY, ACTB, ADAR, AFP, AGBL3, AHCY, AIFM1, AKR1C2, ALG13, ALG8, AMD1, AP3S1, ARL10, ARMC1, ARMCX6, ATAD5, ATL1, ATP5F1C, ATP5MJ, ATP5PD, BARD1, BNIP3, BOLA3, BST1, C6orf89,
CAB39, CACNG6, CCDC12, CCNB1, CCNYL1, CD9, CDK2, CEP295, CHCHD3, CHML, CHMP5, CIAO2A, CIMIP1, CLTA, CLTCL1, CNTNAP3B, COG3, COG8, COPS3, COQ4, COX19, COX20, CRIPT, CRTAM, CSTA,
CSTF1, CTAGE9, CYP3A43, DAP, DCP2, DCTN4, DDRGK1, DDX3X, DDX51, DEFB103A, DEFB129, DHPS, DNAAF10, DNAJB6, DNM1L, DPAGT1, DPY19L1, DRGX, DYDC1, DYNLL1, EAF1, EEF1G, ELMOD1, ELP2, EMC3,
EMC7, EOLA2, ERLN, ERVV-1, FAAP20, FAM133A, FAM133B, FAM9B, FANCI, FAR2, FDPS, FERMT3, FIS1, FLVCR2, FTSJ3, FXYD6, GAR1, GFPT1, GINM1, GMNN, GOLT1B, GOT2, GSDMC, GTF2H2, GTF2H3,
GTF2H4, GYPE, H2AC12, HAPSTR1, HEPN1, HIKESHI, HIRA, HMGN1, HMGN2, HNRNPA1, HNRNPM, HOXC4, HSBP1, HSCB, HSD17B10, HSPA13, HYAL4, ICE2, IDI1, IFNA4, IFNA5, IFT88, IMMT, IMPDH2, IQCB1,
ISCA2, IST1, KCTD9, KERA, KIAA1143, KIF20A, KISS1, KLB, KLF16, KPNA4, LGALS9, LGALS9C, LGI1, LLPH, LSM10, LTF, MAD2L1BP, MAGEA2, MAP1LC3B, MAP2K4, MAP3K4, MATR3, MBTPS1, MBTPS2, MCPH1,
ME1, MED12, MED29, MIX23, MLST8, MMGT1, MPHOSPH8, MPPE1, MRPL11, MRPL18, MRPL20, MRPL21, MRPL41, MRPL45, MRPL48, MRPL54, MRPL57, MRPS11, MRPS18A, MRPS18C, MRPS5, MTIF2, MTPAP, MYH9, NAE1,
NARS2, NCKAP1, NCKAP5L, NDC1, NDE1, NDUFB6, NELFA, NHLRC3, NOP2, NOP53, NOP9, NSMCE2, NSMCE3, NSMCE4A, NUCKS1, NUMA1, NXF2, OIP5, OLA1, OPRPN, OXA1L, OXR1, PAF1, PAICS, PARL,
PCMTD2, PDZD9, PEX11B, PFDN1, PHGR1, PIK3CA, PLA2G10, PPAT, PPP1CA, PPP2CA, PPP2R2A, PPP3CB, PRAME, PRAMEF13, PRKACA, PRKRA, PRKRIP1, PRPF39, PSMC5, PSME3, PTDSS1, PTEN, QRSL1, RAB1B, RAB28,
RAB6A, RAD9B, RAP1B, RAP1GDS1, RBM28, RBM44, RCN2, RCOR1, REV3L, RFC1, RFK, RGPD2, RGS13, RIC1, RICTOR, RNF24, RPRD1B, RWDD4, SASS6, SCAF1, SCAP, SDHD, SEC63, SELENOK, SHLD1,
SLC25A40, SLC25A5, SLC2A1, SLC38A6, SLC4A7, SLFN12L, SLITRK2, SMC1B, SMS, SNIP1, SNRPC, SOCS5, SOX2, SPANXA2, SPANXN2, SPANXN3, SPINK14, SRM, SRP72, SSX5, ST3GAL6, STAMBP, SUCLA2, SUGT1, SUPT4H1,
SURF6, TAF1D, TAGLN2, TCEAL9, TCP10L2, TFAM, TFAP4, TFB2M, TIMM17A, TMC2, TMEM126B, TMEM184C, TMEM92, TMX2, TOMM20, TP63, TPRKB, TRMT11, TRPM7, TTC19, UBA3, UBE2H, UBXN4, UFC1, UGT1A5,
UQCR11, UQCRQ, URM1, USE1, USP7, VARS2, VDAC2, VGLL3, VHL, VMA22, VPS37A, VRK1, VTI1B, WDR46, WDR7, WNT6, YEATS4, YWHAE, ZFP69, ZMAT5, ZNF501, ZNF574, ZNF593, ZNF689, ZNF705G,
ZRSR2
